Relations of Homo sapiens HOXC-AS3 in curated interaction databases, through Pathway Commons

HOXC-AS3 interacts with YBX1 (BioGRID) [PMID 35387975].